Hadrurus gertschi: curated Gene Ontology annotations
Source: UniProt-GOA
Evidence codes: EXP inferred from experiment; IDA direct assay; NAS non-traceable author statement

venom-mediated inhibition of voltage-gated potassium channel activity (biological process, GO:0044562)
- P0C8W3 (Kunitz-type serine protease inhibitor Hg1): involved in, IDA in interaction with taxon 10090 PMID:22354971

serine-type endopeptidase inhibitor activity (molecular function, GO:0004867)
- P0C8W3: enables, IDA PMID:22354971

extracellular region (cellular component, GO:0005576)
- Q0GY40 (Hge-scorpine): located in, EXP PMID:18030427; located in, EXP PMID:17141373
- B8QG00 (Hadrucalcin): located in, EXP PMID:19389159
- Q0GY41 (Potassium channel toxin Hge-beta-KTx): located in, EXP PMID:17141373; located in, EXP PMID:18030427
- P84864 (Potassium channel toxin alpha-KTx 6.14): located in, EXP PMID:17030052
- P0C8W3: located in, NAS PMID:22354971
- P0C8X9 (Potassium channel toxin alpha-KTx): located in, EXP PMID:17506894

host extracellular region (cellular component, GO:0043655)
- P0C8W3: located in, NAS PMID:22354971
